# Neuroblastoma (part 2 of 2)

Organism: Homo sapiens
Source: Harmonizome dataset DISEASES Text-mining Gene-Disease Association Evidence Scores 2025
Set type: disease
Association: gene-disease associations from automated text-mining of biomedical literature
Measurement: association by text-mining

A neuroblastic tumor characterized by the presence of neuroblastic cells, the absence of ganglion cells, and the absence of a prominent Schwannian stroma formation.. A common neoplasm of early childhood arising from neural crest cells in the sympathetic nervous system, and characterized by diverse clinical behavior, ranging from spontaneous remission to rapid metastatic progression and death. This tumor is the most common intraabdominal malignancy of childhood, but it may also arise from thorax, neck, or rarely occur in the central nervous system. Histologic features include uniform round cells with hyperchromatic nuclei arranged in nests and separated by fibrovascular septa. Neuroblastomas may be associated with the opsoclonus-myoclonus syndrome. (From DeVita et al., Cancer: Principles and Practice of Oncology, 5th ed, pp2099-2101; Curr Opin Oncol 1998 Jan;10(1):43-51)|A common neoplasm of early childhood arising from neural crest cells in the sympathetic nervous system, and characterized by diverse clinical behavior, ranging from spontaneous remission to rapid metastatic progression and death. This tumor is the most common intraabdominal malignancy of childhood, but it may also arise from thorax, neck, or rarely occur in the central nervous system. Histologic features include uniform round cells with hyperchromatic nuclei arranged in nests and separated by fibrovascular septa. Neuroblastomas may be associated with the opsoclonus-myoclonus syndrome (MeSH). (Experimental Factor Ontology, EFO_0000621)

Genes, continued:
TNFRSF21, VIPR1, TPM1, EPS15, MEF2D, CD46, PCNT, CDT1, IQGAP1, H2BC14, CAV2, DDX6, UNC5A, RYK, NAPRT, MAGEA12, RUVBL1, TTN, CXCR6, MZF1, IL1R1, BCL11B, NEDD9, SPOP, LIG4,
GLRX, PRPS2, MLLT10, ZPR1, H2BW2, CDK11A, SFN, MTAP, ALOX15, H2BC13, ITGB2, PGK2, ITSN2, SMS, ISG15, ANO1, COL1A2, GRM5, IRF8, FOXC2, USP47, ADM, GDF15, NBPF12, H2BC17,
WAS, GSDMD, PTBP2, UCHL5, GALNT6, E2F8, WASL, CCNH, CIP2A, OGA, H2BW1, MAP2K5, MAGED4, CLSPN, NEK2, LPAR2, NRXN1, GLUD1, DOHH, TGFBR3, GATA4, DCN, HNRNPH1, EPHB4, ALDH7A1,
CFTR, NAIP, SMPD1, H2BC15, DVL2, RHOT1, TRIM59, CXCR5, DEK, NR4A3, GABPA, FBXO7, VAV2, HOMER1, DNM2, RBFOX1, TDG, CHKA, CYP26B1, ELN, YTHDF1, ACTL6A, ALDOA, KIDINS220, MAGED4B,
KIAA1549, MXD3, MELK, H3C2, NFYA, ZC3H12A, HSF1, KIF1A, FSCN1, TGFB3, PDCD6IP, LGALS9B, FXR1, ALDH18A1, MICA, TACC3, CDC7, SLC18A3, MAPKAPK2, KIR2DL4, HOXD9, APOA1, SUCO, PVALB, RAC1,
PTPRM, ST3GAL2, F3, CDCA8, GNA11, FUNDC1, FST, ITGA4, REN, TXN2, TPI1, FRZB, GPI, CYP2D6, CDH13, ECE2, IHH, LGALS9C, KHSRP, PPP1R15A, U2AF2, ATOX1, MAP2K3, SMURF1, SEMA3B,
CNOT1, CCR1, WNT4, NNMT, SRM, LGALS3BP, ACE, B4GALT2, ATG10, CUL2, PCNP, GPC5, PKMYT1, NDRG2, GAS6, HTATIP2, E2F7, IRF7, ADGRL3, IL22, PRDX6, SHF, PLK3, TP63, SCT,
NAV3, RHAG, LUM, PARP2, KLC1, CBX3, ALYREF, PAK1, TRIM32, TRIM37, ARC, NCOA1, FHIT, LGALS1, PCDHB1, TUBA1A, TUBB2B, LAP3, MEGF10, PPP1R3A, ETV5, NOVA1, MLST8, MBD2, MAG,
TMPRSS2, PBK, ACKR3, SLC9A1, HTR3A, PSMB9, TPCN1, CD58, FZD3, BCL9, MX1, PRKCZ, PCBP2, SUCLG2, BMP2K, BRS3, FDFT1, GNA12, SETMAR, FZD4, CCNK, PRDX3, RHOG, CACNA1H, LAPTM5,
SMARCC2, SRGAP2C, POLE, DBN1, VPS4A, ALX3, ALPP, DAPK3, CDK5R1, EIF5A, CDKN2D, WNT7A, NDN, GSDME, BRD7, WTAP, LSM2, BATF3, SHANK2, SLC31A1, RIC8B, TNFRSF25, ERCC2, GALNT15, PNOC,
TOPBP1, SLC17A7, NOX1, MYO10, UBE2I, SEMA3F, MEIS3, SUPT16H, SCN3A, CAVIN3, KCNC1, MTA2, BAD, S1PR2, MYF5, KRT18, STN1, EPHA4, KCNN3, DDX17, KLF6, SENP1, GSTM1, TINF2, MYH9,
ITGAE, HMBS, YWHAE, PLAT, PIK3R4, NME3, SLAMF7, PTHLH, LDLR, IFIH1, STC2, CXCL3, MATR3, PHLDB1, OPA1, TXNDC9, PAK4, TACSTD2, SCRIB, UPF1, MAVS, SOX6, ARF1, ARHGAP1, SPTAN1,
RCE1, ICAM2, SETD7, CNP, RAD18, SCN1A, VWF, BAP1, CYP2B6, CREB3, SPN, ROBO2, RAET1E, STIP1, ERCC3, DUOX1, SPR, ORAI1, ACTG1, USP29, SCD, CHD8, DDR2, E2F6, P4HB,
SRF, HCK, SLIT2, ANG, CCNG1, VIPR2, CEBPD, CENPV, CACNA1I, UGT1A6, GRN, IL2RB, KSR1, VASP, EIF4B, ESS2, KCNA1, PHLPP1, DYRK2, CDX2, CARM1, CEACAM1, TNFRSF11B, LRRN3, CLEC7A,
MPPE1, MBNL1, SAT1, FBL, ACSS2, DLX2, PLA2G4A, CASR, MST1R, ZNF395, AREG, DIO3, MCM6, ST8SIA3, MT3, NFKB2, HOXD3, RBP2, RBFOX2, NKX3-1, HSPD1, URGCP, NEDD4L, MCM4, ADA,
LGALS7B, TBX3, PREP, PEG10, LGALS7, TSPO, AFDN, CRKL, CTBP2, KLRG1, SMAD5, YTHDF2, MPST, NBPF20, PRDX2, MAP3K7, ATG101, RSPO1, DLX5, RAB8A, PTGS1, PATZ1, CMKLR1, ITGAL, PRKG1,
PARL, RAB3A, RNH1, MAPRE3, ITGA3, VSNL1, PITX3, TUBB4B, CPT1A, GADD45B, CD209, IMPDH2, MVP, SRSF3, SFRP2, PHF6, CDK19, STC1, AIFM2, TUBA4A, BCL11A, SLC49A4, LMX1A, CYP1A2, GFI1B,
ATXN1, MDH2, CLOCK, AMER1, WNT7B, DISC1, IL33, CCL7, SOX5, MYT1L, SRGAP2, STON2, LY75-CD302, PROK1, RUNX1T1, PIAS2, CHD9, RPL13A, CYP2E1, PES1, TUT4, DKK4, CSMD1, JARID2, ZMYND10,
CTNND1, GALNT2, ATXN2, SPRY4, GMPS, DCT, LPAR3, CSNK2A2, OXT, CENPA, BCL2L10, ADIPOQ, NAB2, VDAC2, FOXN1, NPY2R, PHF20, BRD9, RBP1, NMNAT2, ITGB4, KCNN4, IL4R, USP22, CHRM1,
PTGER3, TRPV4, TRPC6, S1PR1, PCSK1, NEIL2, GDAP1, CKAP2, PICALM, FKBP4, NFIB, UBQLN2, SSX1, PAX2, EFNA5, METAP2, ANTXR1, AUTS2, RASSF2, FPR1, PANX1, TRPC5, USP8, NUPR1, FLNB,
ALPL, ACTN4, USP37, WIPI1, RERE, SPRY2, MYCBP2, LONP1, APPBP2, TGFBI, PPME1, NLGN3, PSMD14, PFKP, CBFB, MCM3, PC, VAV3, FZD5, PPP1R1B, SERPINH1, RCAN1, KDM2B, MMP10, NPTX2,
PYCR1, EIF4A3, ATP5F1B, FANCA, HNRNPM, RPS14, VMP1, P2RX1, ALDH1L1, CAD, CLDN1, HOXC6, CCNT2, PHF13, UBA1, ICAM5, CPSF6, CACNA1D, NDUFS3, ZBTB17, ELOB, BCL3, CAMK2B, RAD51C, LIG1,
GALR1, TRPC3, ESPL1, ZIC1, KLRF1, ASH2L, HOXB13, DCTN1, EPHB1, FDPS, TPBG, NMBR, TG, NBPF9, CYP1B1, MUTYH, CDA, KCNQ1, FGR, ENTPD2, BRD1, MAP2K6, PTPRA, PCDHB13, ACVR1,
CAV3, HMGA1, RAP2B, SMN1, PTPRB, ABI1, SET, NOVA2, CLDN7, EEF2K, RTL1, MYEOV, CCN3, LY75, BACE2, IKBKE, RAD17, TYK2, EIF5A2, HSPB8, PROX1, HAGH, SMAD6, HSPE1, CLEC12A,
MUC4, OGT, TRAF3, SMURF2, RPS6KA5, SSTR3, CELF2, A2M, PAFAH1B2, MTHFR, KLRC3, DEFB1, MARK2, KRT14, GPER1, PRPS1, GNAS, CA4, EFNA2, PLCB1, DUSP4, NXF1, RAB7A, NEUROD2, TAF1D,
MLLT1, HNRNPH2, BHLHE40, UGT1A1, RHOQ, MLLT11, C3, EPHA7, MCOLN1, RBBP5, STX17, NR1D1, TMSB15A, BAG1, USP13, ADCYAP1R1, VSIR, B4GALT5, AGRN, SRGAP3, BCL2L13, PHLDA1, TRAF2, PLAGL2, DIS3L2,
RAG1, CTSK, KLRB1, ONECUT2, PRODH, PRPS1L1, GABPB1, LOC102723996, VRK1, CSDE1, ZNF143, SYNE1, UGT1A8, FKBP5, SND1, TAF1, TRIM25, LPAR4, ACAN, CD3E, SSTR4, MERTK, HOXA10, USP15, EPHA10,
RBM4, EFNA3, BMPR1A, PSPN, PPIB, AKR1C1, CLSTN1, SERPINB5, DAGLA, SPTLC2, RRAS2, DRAM1, GAD2, NR1I2, ATP12A, FAIM2, FXR2, ATP4A, ST6GALNAC1, NPC1, EHMT1, FAT1, OTUB1, TRDMT1, ATG4B,
CHL1, RCHY1, THBS2, UGT1A10, MAD2L1, TFAP2E, MMP11, ACACA, ERCC5, ATP2C1, USP24, CKB, USP2, HSPBP1, IGFBP1, PPP1R12C, MAGED1, KCNAB2, DMRT2, POLDIP3, DDX56, TBR1, NCF1, GATA6, GLDC,
MED12, DNAJC2, PCDHB16, OGDH, NMNAT1, RGS19, SNN, TRPM3, ASIC2, RD3, WNT6, DLX6, ELOC, EREG, USP17L2, UGT1A7, CCRL2, PTPRS, GZMM, SLAMF1, TUBA1B, MIEF2, TUB, CCL8, GREB1,
STRA6, TNFRSF12A, CERK, UBQLN1, GRM8, STMN4, KCNH4, MCM10, AZIN1, MAML2, HNRNPF, PRKD1, TIE1, RAB10, SYNCRIP, BAG2, MGAT2, ATG9A, RAB4A, DHCR24, CCNG2, NPPA, GAS1, LRP2, RPA2,
ASS1, TLX1, BGLAP, BTN3A1, PCDHB15, PPP1CA, NFASC, EPRS1, STIM2, ST6GAL1, RASSF6, HCFC1, RPL5, FZD8, PPY, TENM4, TCL1B, KCNA2, USP11, EDNRA, MAP2K7, RMP64, CHFR, SNAP23, ERAS,
RPL11, FAP, PPP1CB, SEMA4F, SYNGAP1, ABCE1, RABAC1, ADNP, MXD4, SMG1, ASPSCR1, ASPM, UGT1A4, ICOSLG, POLB, SMN2, DRD1, YTHDC1, IL9, CBX5, RAP1A, NKTR, RASD1, PDK2, SPTLC1,
PTK6, SOX17, USP3, DUOX2, YEATS4, TREML2, NME4, HMGCS1, MAU2, LYVE1, RPS18, CLDN18, YWHAB, DCAF15, DHX34, EPB41, DEPDC1B, CD48, MACROH2A1, PSMB8, PCDHB11, CCDC6, SOST, MAP3K4, WIPI2,
MLANA, CDC37, TDO2, RBM3, SLFN11, UBC, PDE4DIP, IFIT1, CKMT1B, RAD51AP1, PIEZO1, ARF3, ALPI, CCL18, LZTR1, CENPF, LGALS8, CUL4A, BTG2, EDIL3, GPNMB, INPP5D, CNTN2, MTHFD1, CKM,
IFNGR1, STX1A, NFIA, LOC112694756, LRP8, SPRED1, HSPG2, NUP214, MDFIC, NEU4, CHAC1, CLIP1, CNMD, BEX1, SIGLEC10, ERCC4, ARNT2, POU3F3, SMARCAL1, CYP2C9, GDPD4, RTEL1, PRKCB, INSRR, ST3GAL1,
NFYB, THRA, GRIA4, BBOX1, KIR3DL2, HMMR, TUBB6, PCDHB6, PTPRH, PCDHB10, PGD, MTR, FOXO6, IMMT, FRMD7, MYH11, ERO1A, PYCARD, TCL1A, PDIA6, P2RY6, RAB3B, ST6GALNAC4, ALDOC, GCNT2,
NLGN1, GFER, FABP4, FOXK1, LDB2, DAPK2, SPTLC3, SLC1A4, DAB2, RARRES2, EVI5, CHD6, PPARGC1B, AGMAT, RYR3, LCMT1, LDB1, DLGAP5, LCN2, NCK1, PRDM16, ASF1A, SLAMF6, MPPED2, CKMT2,
HOXD4, MT2A, HOXD13, HYOU1, GRM4, CLCN3, NFE2L1, SERPINA1, NDC80, CASD1, SNCG, OSM, GRIK2, MEST, NRXN2, LGI1, TAL2, STAU1, POLD1, CDC34, SRGAP2B, TUBB4A, SIX3, HEY2, NAPEPLD,
PFN3, PDP1, CCKBR, SERPINF1, ZNF746, SPAG16, DEPTOR, BCAN, MECOM, ZSCAN1, CDON, WASF3, C1GALT1C1, RBM15, NECTIN4, BIVM-ERCC5, OLIG1, INHBA, ELF3, MRE11, MUS81, ESRRB, TNK2, HSPB6, ADRA2C,
HOXB1, ENC1, EZH1, ST13, BAZ1A, BCLAF1, FBP1, TARBP2, PDGFD, TNFSF13B, RPL22, SF3B1, BAG6, NEUROD6, SESN3, FANCM, HSPA1A, CELF1, NCOA7, ABCG1, HOXB3, PGBD5, ACP1, RIC3, FUT8,
ALDH1A2, WASF2, MYBL1, BECN2, UBQLN4, HECW1, PCDH11X, KAT6B, KIF14, LOXL2, PLXNA2, BDP1, AIMP2, LIFR, STRAP, SMYD3, PCDHB4, CDH3, RPS3, ADRB3, RASSF3, LRCH4, HRH3, NHP2, CES1,
GPR132, ESCO2, ENO3, THBD, PTPN6, TRIM45, TOX, ADRB1, PFN4, SIAH2, CRHR1, RPL3, PSPC1, EFS, U2AF1, SULF2, NPIPA1, ACVR1B, PA2G4, ALKBH1, WDR20, DDX21, TTL, SNRPA, SDCBP2,
PDGFC, EPHA5, CD200R1, ICMT, RPLP2, CCR6, ADRA2A, YWHAG, ANGPTL4, RNASE1, OCA2, OS9, GPR18, CRY2, PLAGL1, UBTF, S100A10, PER2, GABBR2, NKRF, SLC12A5, CCR3, STAT4, ATP5IF1, DCK,
SLC19A1, CACNA1A, DPF1, MPRIP, RPL26, GLYATL1, NUMA1, KAT7, RAB1A, CCR8, AIM2, ESCO1, ANXA7, CDC45, CNR2, TUBA1C, GNE, HNRNPR, NOP2, PIR, NEIL1, CES2, PROK2, UCK2, DUSP3,
ASXL1, B4GALNT3, KCNMA1, HOXD11, TNFSF12, ENPEP, CUL7, FAM107B, APH1B, PYY, KIF15, RHBDL2, ZYX, LGMN, SLC29A1, PTPN2, NR2F1, ST3GAL3, SLC17A6, EPHA3, UBE2V1, P4HA2, NINL, B4GALT6, KCNQ3,
FKBP8, GADD45G, CAMKMT, PDE5A, HMG20B, GJB1, CAMK1, P2RY4, SRRT, PIK3R3, CDC27, HOMER3, SRSF6, LTA, MYO5A, PDE4A, SYT4, ZW10, FANCC, TK1, GPT2, SOX3, GNB1, RPL19, PLCB4,
NUCB1, PGRMC1, ACSS1, NFS1, PLD3, RFX1, TRIM71, CD3D, NEU2, ASF1B, IRF2, MSH3, H1-2, LPAR6, LCP2, ASAH1, ERCC6L, TMED10, RAD9A, DHH, AKR1B1, BCAT1, LAMC1, ACTL6B, KLHL11,
BCO1, ATAT1, GALNT1, SCN4A, TNPO1, IKZF3, PCDHB8, NSUN2, ALDH2, HOXB5, GRIK5, ELK4, XRN2, TPT1, PLD2, PIDD1, CYP27A1, NBN, IL13RA1, PGAM1, MEF2A, PCSK5, FZD10, NTNG2, ARID5B,
CIITA, SIGLEC1, SRPK1, PTPN13, RANGAP1, RAI1, MAP3K8, ARHGAP35, PTMA, FLNC, PLXNA4, PEG3, P4HA1, ECEL1, PAPOLA, SMYD2, PRDX4, MAPKAP1, SOCS2, BMPR2, TMOD2, UBE2D2, ABCA3, LGR4, PRKCE,
CLEC9A, MAP3K12, NID1, ADARB2, BLVRA, SUV39H2, RAB35, RINT1, F2R, KCNJ11, PIEZO2, USP6, CACNA2D3, PPP3R1, PPID, MS4A1, MIEF1, TMTC1, ARSL, SEL1L, DDX39A, STRN, PTK7, TRIM44, ZNF451,
SLC39A8, SYNJ1, PTPRJ, CNTLN, KDM7A, CCM2, ITPKB, ZBTB4, PAK2, MAGEC2, FBXO5, YTHDF3, TUT7, MMP20, SP7, DYRK1B, GJA8, SLC35A2, POU2F3, SLC8B1, ITGA2B, SLC35F2, KCNK2, GALR2, MTHFD1L,
CDH6, DPP6, DNAJC11, SAE1, RPL32, CA1, RGS7, AMH, HK1, PF4, EDN2, GHRL, GTF2B, BTN2A1, GIT1, PPBP, INPPL1, PTCH2, MSR1, KISS1, ELANE, GRHL2, UNC5C, FANCG, REV1,
PIAS1, MAP4K4, DPYD, SLC16A7, PCDHB5, ZFYVE1, MCTS1, XCR1, MAP3K3, COA6, TLX2, SORBS1, DAGLB, VAPB, ABCA7, GALNT3, NR2F2, MAP3K9, GPA33, KCNA4, DDB2, CYGB, STK33, TRPC4, COLEC10,
TAB2, ST3GAL6, PTH, RGS2, OTC, BAIAP2, ACKR2, VLDLR, CA12, MRTFA, WDR48, IL21R, KRT76, BATF, TRIM36, METTL1, NTN3, P2RX5, SMAD9, OR5T1, TP53AIP1, GRIA3, GFPT1, ARHGAP36, CSH2,
MBNL3, TAF9, PRND, CCNC, SMG8, TKTL1, HOMER2, AMOT, XRCC3, SNCB, CDC5L, GSAP, TKT, PIAS3, RAD23B, GJD2, GLG1, PPRC1, KAT8, PIM3, NDEL1, CTSZ, MAP4, SOD3, PFKL,
POU6F2, ADAM22, TOMM70, ATP5F1A, CPEB4, CSTF3, PLAG1, PHF10, CLEC10A, TRIM8, KDM2A, P2RX3, P2RY11, SLC8A3, CYP17A1, COA3, CD160, GRHL3, IL11RA, ITPR2, ATRIP, WWP1, LIMK2, PRKAR1A, HELLS,
MSX2, DPY30, TERF2, CSNK1E, TNFRSF1B, ACY1, DVL3, HTR2A, LPAR5, TRPM6, FPR2, SIGLEC15, TFG, RNF8, NXT1, PAPOLG, PDHA1, PTGES3, PRDM6, KCNQ2, SLC22A2, PPAN-P2RY11, SLC27A2, ADH1A, SIX4,
KDM3B, CALCR, NPFF, BEX2, LRAT, MOG, P2RY12, GYPA, MYCBP, PNPLA6, FANCI, MTHFS, EIF4G2, BTN1A1, PSMB5, HNRNPAB, CRADD, AMFR, ATF2, SAV1, PHLPP2, TLCD3B, GRIN2D, SLC44A1, KIF20A,
MFAP4, CD207, PUM2, IL34, CD151, GYPC, KMT2E, DDR1, UCP1, CYP26C1, TUBA3D, TBCE, DEFB4A, PRKD2, HDAC7, TRPM1, NUAK1, PCDHB12, HMGB3, NFKBIB, MKNK2, AGO3, ZNF281, ZMAT3, CREB3L1,
PIM2, ASIC3, BMX, ANXA4, EN1, TENM2, GNRHR, MYOM2, UQCRC2, IRF9, ZMYND8, SALL2, HMOX2, AZIN2, SDC2, OXTR, DNAJC3, PCDHB14, XRN1, NLK, SSX2B, RAB22A, LRPAP1, CSTF2, CD37,
RIN1, SMG5, CCL11, HCRT, CREM, TRIM27, USP30, SLC8A1, RNF4, DEGS1, DNAJC5, HUS1, SI, DLD, SHC2, NRN1, BAZ2A, NR0B2, CEACAM8, MGAM, CENPS, GRIN3A, RPS25, MASTL, S100A1,
SLC38A5, NPAS4, ARHGEF7, PPT1, PLA2G2A, PHF21A, MAT2A, APOB, MMP12, NUDT21, RDH10, EMCN, CDK3, SGO1, PPA1, WDR77, HOXB7, NPTX1, TAX1BP1, RAB13, RECQL4, PPP2R2A, PIM1, PARD6B, STK3,
VRK2, CDC16, NNAT, COL5A1, PPP1R12A, PBX3, CPEB3, CBX7, ABL2, GRB10, FAM107A, ALPG, PARG, TRAF1, WRAP53, CSNK1D, HGS, ARHGEF1, AVIL, CACNA2D2, TGM1, SIN3B, EMX2, TSC1, SOX7,
UNG, GFRA4, LSAMP, MAP3K13, EFNA4, PCDHB7, ELF4, LHX2, WASF1, DIRAS3, PRMT6, ECT2, SDHAF1, CYP3A5, NLRC5, PREX1, ACKR4, ASCL2, SLC39A6, PTPRF, TACR2, ANP32A, PLCG2, RASGRF1, MYLK,
DNASE1, GMFB, HCN3, PAPOLB, SATB1, PTPN12, UBR5, RTN3, OAT, BMPR1B, AEBP2, MFGE8, ATP6V0A1, BOP1, ITK, SAA1, ST6GALNAC5, DYNLL1, SMARCD1, PRMT7, PPP2R1A, RPS7, CPEB2, LPCAT3, RAB6A,
ACBD3, PAEP, RPS13, SLC25A11, CBX2, CALD1, DYRK3, COX17, MADD, STK24, CSGALNACT1, SEC22B, CBFA2T3, PSMC4, IRF5, AMBP, SNAP91, TRIM2, ZFP36, ATP1A3, DAB2IP, TNFSF18, PCDHB3, PPP1R9B, TAB1,
PACC1, EZHIP, RGS16, ESRP1, GRM2, UCN, LINGO1, EXTL1, IGFBP4, RNF43, CCL1, ATG9B, ZC3HAV1, NECTIN3, USP19, ASH1L, FAT4, SLC39A14, OXCT2, TUBB8, TUBB1, NCF2, SERPINE2, CLDN6, BCL9L,
RPS5, KIF2C, TNFAIP3, MOV10, SLC6A1, OPCML, SFT2D1, IGLL5, MATN3, ATP1A4, SIGLEC9, ZMYM3, HRNR, WNT10B, FRMD6, USP44, CNBP, GOLGB1, RHOT2, RND3, EPN2, SEC31A, RP2, MBNL2, ST3GAL4,
EGR3, GAB1, GRIN2C, CPT1C, HIF1AN, DAD1, ATCAY, RUBCN, LY96, RAB29, TMBIM4, ELP1, TAPBPL, GNL2, VSX2, IL27RA, DCXR, BASP1, MAPK6, TFB2M, GAB2, ALDH1L2, ATP1A1, PBX2, DMAP1,
PCDHB9, KCNA5, GNA13, CHMP2A, XCL2, IFIT3, HOXC8, CREB3L4, HASPIN, MGAT3, GALR3, ETFA, DNER, MBD4, PRKCG, CSN3, SRXN1, GBX2, MARK4, ITGB5, OXCT1, GSDMA, HAMP, ZNF217, NPAS3,
MACC1, ZNF346, CA2, ING5, CNTN1, DLG3, CTAG2, SH3GL2, BMP1, TLX3, GRK3, DACT1, MGST1, ARHGEF2, GALNT5, TRIM17, PARP3, POLD3, ACE2, THRB, CHCHD2, SH3GLB1, KDM8, KCNF1, NOX3,
WNT5B, BMP6, NEU3, NFATC3
